PMC5312331-oncotarget-07-59556-s005.xlsx-CR-Tumor Vs Normal up-Upwnregulated mRNAs In Samples From CR
Homo sapiens, Enrichr library Rummagene signatures

Study: PMC5312331
Set type: gene sets mined from supplementary tables of open-access papers
Resource: https://rummagene.com/

Labelled up (130):
- ZNF728 (zinc finger protein 728)
- CLIC6 (CLIC family member 6)
- ZNF708 (zinc finger protein 708)
- HTR1F (5-hydroxytryptamine receptor 1F)
- EPHA10 (EPH receptor A10)
- UBE2C (ubiquitin conjugating enzyme E2 C)
- MARCKSL1 (MARCKS like 1)
- FBXO41 (F-box protein 41)
- AZGP1 (alpha-2-glycoprotein 1, zinc-binding)
- TPTE2 (transmembrane phosphoinositide 3-phosphatase and tensin homolog 2)
- SAPCD2 (suppressor APC domain containing 2)
- TTC22 (tetratricopeptide repeat domain 22)
- SYTL1 (synaptotagmin like 1)
- NEK2 (NIMA related kinase 2)
- TPTE (transmembrane phosphatase with tensin homology)
- BICDL1 (BICD family like cargo adaptor 1)
- PLPP5 (phospholipid phosphatase 5)
- DNMT1 (DNA methyltransferase 1)
- ZNF726 (zinc finger protein 726)
- FUT8 (fucosyltransferase 8)
- SRD5A1 (steroid 5 alpha-reductase 1)
- XKRX (XK related X-linked)
- GCAT (glycine C-acetyltransferase)
- CD24 (CD24 molecule)
- NFATC2IP (nuclear factor of activated T cells 2 interacting protein)
- CKM (creatine kinase, M-type)
- ZNF117 (zinc finger protein 117)
- ZNF551 (zinc finger protein 551)
- CLDN6 (claudin 6)
- FAM241B (family with sequence similarity 241 member B)
- PPFIBP1 (PPFIB scaffold protein 1)
- SEPTIN1 (septin 1)
- ZNF716 (zinc finger protein 716)
- HSH2D (hematopoietic SH2 domain containing)
- ESRP1 (epithelial splicing regulatory protein 1)
- TEDC2 (tubulin epsilon and delta complex 2)
- KIF11 (kinesin family member 11)
- ZNF718 (zinc finger protein 718)
- SCGB3A1 (secretoglobin family 3A member 1)
- SP9 (Sp9 transcription factor)
- ZNF732 (zinc finger protein 732)
- LY6D (lymphocyte antigen 6 family member D)
- ZNF490 (zinc finger protein 490)
- ADORA1 (adenosine A1 receptor)
- TFR2 (transferrin receptor 2)
- FICD (FIC domain protein adenylyltransferase)
- SGPP2 (sphingosine-1-phosphate phosphatase 2)
- EML2 (EMAP like 2)
- NAGS (N-acetylglutamate synthase)
- ECE2 (endothelin converting enzyme 2)
- FA2H (fatty acid 2-hydroxylase)
- PDCD7 (programmed cell death 7)
- GJB2 (gap junction protein beta 2)
- MARVELD3 (MARVEL domain containing 3)
- TCEANC2 (transcription elongation factor A N-terminal and central domain containing 2)
- SPINK13 (serine peptidase inhibitor Kazal type 13)
- LPAR2 (lysophosphatidic acid receptor 2)
- APOLD1 (apolipoprotein L domain containing 1)
- CRLF1 (cytokine receptor like factor 1)
- GPR160 (G protein-coupled receptor 160)
- WNT10A (Wnt family member 10A)
- POU5F1B (POU class 5 homeobox 1B)
- KDELR3 (KDEL endoplasmic reticulum protein retention receptor 3)
- RNF213 (ring finger protein 213)
- ZNF595 (zinc finger protein 595)
- POU5F1 (POU class 5 homeobox 1)
- YDJC (YdjC chitooligosaccharide deacetylase homolog)
- PCLAF (PCNA clamp associated factor)
- ARHGAP24 (Rho GTPase activating protein 24)
- TMEM106A (transmembrane protein 106A)
- TRIM46 (tripartite motif containing 46)
- PYCR3 (pyrroline-5-carboxylate reductase 3)
- TNFRSF17 (TNF receptor superfamily member 17)
- MR1 (major histocompatibility complex, class I-related)
- MMP12 (matrix metallopeptidase 12)
- IKBKE (inhibitor of nuclear factor kappa B kinase subunit epsilon)
- DEF6 (DEF6 guanine nucleotide exchange factor)
- COL17A1 (collagen type XVII alpha 1 chain)
- GGA1 (golgi associated, gamma adaptin ear containing, ARF binding protein 1)
- NOPCHAP1 (NOP protein chaperone 1)
- KDELR2 (KDEL endoplasmic reticulum protein retention receptor 2)
- COL9A3 (collagen type IX alpha 3 chain)
- LMAN1 (lectin, mannose binding 1)
- IGSF9B (immunoglobulin superfamily member 9B)
- ZNF821 (zinc finger protein 821)
- EPHB6 (EPH receptor B6)
- MSI2 (musashi RNA binding protein 2)
- GDF15 (growth differentiation factor 15)
- PABPC1L (poly(A) binding protein cytoplasmic 1 like)
- NECTIN4 (nectin cell adhesion molecule 4)
- RABGAP1L (RAB GTPase activating protein 1 like)
- ZNF90 (zinc finger protein 90)
- OTULIN (OTU deubiquitinase with linear linkage specificity)
- LRRC75B (leucine rich repeat containing 75B)
- CDC20 (cell division cycle 20)
- FAM13A (family with sequence similarity 13 member A)
- ANXA8L1 (annexin A8 like 1)
- ANXA8 (annexin A8)
- TCEA3 (transcription elongation factor A3)
- EFNA3 (ephrin A3)
- DEK (DEK proto-oncogene)
- ZSCAN2 (zinc finger and SCAN domain containing 2)
- RPL7L1 (ribosomal protein L7 like 1)
- EXOSC5 (exosome component 5)
- SPP1 (secreted phosphoprotein 1)
- EEA1 (early endosome antigen 1)
- ESPNL (espin like)
- HM13 (histocompatibility minor 13)
- FCGBP (Fc gamma binding protein)
- KNOP1 (lysine rich nucleolar protein 1)
- ESRRG (estrogen related receptor gamma)
- NUDT16L1 (nudix hydrolase 16 like 1)
- MRM1 (mitochondrial rRNA methyltransferase 1)
- UBE2T (ubiquitin conjugating enzyme E2 T)
- COL9A2 (collagen type IX alpha 2 chain)
- S100A14 (S100 calcium binding protein A14)
- ELF3 (E74 like ETS transcription factor 3)
- NUCKS1 (nuclear casein kinase and cyclin dependent kinase substrate 1)
- EHF (ETS homologous factor)
- FKBP11 (FKBP prolyl isomerase 11)
- DNAH14 (dynein axonemal heavy chain 14)
- PPFIA1 (PPFI scaffold protein A1)
- FANCD2 (FA complementation group D2)
- ALK (ALK receptor tyrosine kinase)
- RMI2 (RecQ mediated genome instability 2)
- MMP11 (matrix metallopeptidase 11)
- ABCC3 (ATP binding cassette subfamily C member 3)
- SLC17A9 (solute carrier family 17 member 9)
- RAB26 (RAB26, member RAS oncogene family)
- GOLT1A (golgi transport 1A)
